Organism: Mus musculus
Source: DoRothEA, low-confidence levels D and E
Confidence scale: A (highest, curated) to E (lowest, predicted from motifs or co-expression)

Confidence E, negative mode of regulation (419):
Psmf1, Rnf34, Abr, Begain, Prkar1b, Bcr, Abhd6, Plb1, Ky, Dmgdh, Baiap2l1, Zfp142, Hapln2, Zfp638, Myo15a, Gabbr1, Gramd1a, Homez, Dact3, Eeig1, Hyal1, Nmi, Pbld1, Defb28, Gimap1,
Syngr1, Pdlim4, Prr5, Gtf2h4, Csf2rb2, Pkmyt1, Tkt, Aldh3b2, Bean1, Asphd2, Porcn, Slc25a19, Cimap2, Btg2, Alk, Plekha7, Pdgfb, Rhbdf1, Ptpn3, Ifi214, Pigt, Maged1, Qtgal, Dusp10, Cactin,
Ptpru, Bhlhe40, Tmlhe, Fgd5, Tnfaip1, Slc19a1, Card6, Cerkl, Crk, Ssu2, Doc2a, Tox2, Cyp4b1, Dnajb7, Septin3, Sptbn5, P4ha2, Ovol1, Tppp3, Iqgap3, Tnfsf10, Slc4a11, Bmp7, Cyp4f39, Tifa,
Zfp579, Spint2, Ttyh2, Tcf3, Atp6v0e2, Srebf1, Crem, Esam, Syt11, Sh2d3c, Abcc10, Vill, Tnfrsf18, Inf2, Dtx3l, Cfi, Mfng, Zdhhc8, Trafd1, Lypd5, Fgr, Unc119b, Rpl35a, Tbx21, Ppargc1b,
Lzts3, Stab2, Kdf1, Gja5, Catsperg2, Smco4, Spdef, Washc2, Arpc5l, Ssh1, Slc26a10, Dennd3, Reep6, Atp6v1b1, Unc13a, Aifm3, Cytl1, Twist2, Spint1, Smg6, Btaf1, Slc5a2, Il20rb, Src, Gfer,
Sptbn4, BC048507, Ctsa, Itgax, Itih4, Mybbp1a, Gtpbp3, Dynll1, Rchy1, Fkbp15, Rasal1, Lrp8, Lrrc34, Gdf15, Calhm3, Eml1, Tmem200b, Slc6a20a, Adcyap1r1, Tmem35a, Nfatc2, Ttc39a, Jup, Lingo1, Or4f6,
Foxh1, Fhip1b, Pax5, Chi3l1, Sik3, Rpa1, Galnt6, Atp2c2, Camsap3, Ccdc78, Anks6, Serpinb8, Dgkd, Evi5l, Mmd, Myo7a, Bin3, Lrrc25, S100pbp, Akr1a1, Ccdc136, Sp1, Fam199x, Klc3, Ube2f,
Rhof, Dhcr24, Fgfrl1, Kcnj4, Nbeal2, Apol6, Ifnar2, Exoc3l4, Tfcp2l1, Or2h2, Prr22, Inip, Dhx34, Neurl1a, Atpaf1, Lep, Magoh, Spata20, Abtb1, Wfdc5, Crybg2, Mfap3, Mgat5b, Pbld2, Tcea2,
Acvr2b, Rhbdl1, Vsig10l, Cntrl, Akt2, Gmfg, Azin2, Fam78a, Tspan4, Peli3, Lst1, Acot8, Sh2d5, Dok3, Itga7, Fgfr4, Dao, Mllt6, Slc7a10, Ncf4, Dhh, Rasl12, Irf1, Ccdc71, Krt80,
Tlk2, Ldlrap1, Ndrg1, Zscan25, Osbp2, Pabir1, Cmtr2, Gal3st1, Kif3c, Alas1, Eya2, Tnks, Exosc5, Ncf1, Hjv, Med7, Slc25a20, Mcfd2, Slc6a20b, Sarm1, Gimap8, Dusp8, Plekhb1, Spocd1, Sntg1,
Fbxo2, Nelfb, Tmem59l, Ankrd50, Pim3, Ercc2, Cd81, Ifi213, Lctl, Znfx1, Pvalb, Fbxl13, Susd6, Hpx, Ceacam20, Dab2ip, Ptprs, Nup58, Ctsw, Catsperg1, Tmem273, Gstm5, Gramd4, Pus3, Ifi208,
Ppp2r2c, Alox5, Eps8l1, Zfp541, A130010J15Rik, Syn3, Flot2, Fbxo17, Adgrg1, Il24, Noc2l, Dock10, Krt7, Tedc1, Tnfrsf13b, Gpr153, Lzts2, Frmpd2, Ctr9, Sh2b3, Plekhn1, Kiss1r, Igsf23, Itgae, Lypd6,
Arhgef16, Lpar2, Vash2, Rnf6, Prmt1, Epn3, Rhobtb2, Prkd2, Krt78, Mylk, Scfd1, Zfp423, Nars2, Vipr1, Aldh3b3, Slc38a10, Arhgap33, Slc2a1, C3, Csf2rb, Nuak2, Galr1, Adgrf3, Ndufb10, Pcna,
Tbc1d21, Ano1, Papss2, Ankrd24, Kif7, Ptk6, Celf4, Mei1, Mrps16, Syngr2, Nes, Capns2, Pnpla1, Pidd1, Haghl, Runx1, Ece1, Camkk1, Pla2g6, Elmod1, Eif3i, Sack1g, Gprin2, Tmem125, Limk1,
Rin2, Sun2, Prr7, Ap2a1, Cd7, Tmem144, Gon4l, Rasa4, Card11, Fam135b, Trrap, Kctd1, AW551984, Spata21, Atp2a3, Ctif, Efcab14, Fhod3, Ddx11, Uqcr11, Ggt1, Parp9, Pitpnm3, Bri3bp, Zfp746,
Csrnp1, Myoz3, Nsmf, Arhgef19, Dpf2, Ercc1, Csnk1g1, Sla, Slc13a5, Pcsk4, Tollip, Crtc1, Sigirr, Plk1, Ripor3, Tmsb4x, Drd2, Cpne6, Mapk11, Sirt6, Tmem40, Adamtsl5, Stpg3, Zfp428, Armc10,
Pkp3, Mthfsd, Tmem132a, Tmc8, P4htm, Ccdc88b, Rxra, Trappc12, Creb3l1, Tpm4, Grb7, Mettl18, Sema4b, Hspb7, Vwa5a, Enkd1, Hgfac, Fscn1, Epn2

Transcription factor: Zfp46 (zinc finger protein 46)
